Organism: Saccharomyces cerevisiae S288C
Source: Alliance of Genome Resources disease annotations
Evidence codes: IEA electronic annotation

Associated genes (1):
- ECM14 (putative metallocarboxypeptidase): marker via orthology, IEA based on CPB2 (Hsa)

Further genes annotated to more specific terms (1):
BAS1

Disease: thrombocytosis
A blood platelet disease that is characterized by the presence of high platelet counts in the blood.
Identifier: DOID:2228
Synonyms: thrombocythaemia; thrombocythemia; thrombocythemias; thrombocytoses
Parent terms: is a myeloid neoplasm; is a blood platelet disease
Child terms with annotated genes: essential thrombocythemia (1)
